Anisakis simplex: curated Gene Ontology annotations
Source: UniProt-GOA
Evidence codes: IDA direct assay

extracellular region (cellular component, GO:0005576)
- A1IKL2 (SXP/RAL-2 family protein Ani s 5): located in, IDA PMID:18618144

IgE binding (molecular function, GO:0019863)
- A1IKL3 (Chymotrypsin inhibitor Ani s 6): enables, IDA PMID:17180690
- A1IKL2: enables, IDA PMID:24603892; enables, IDA PMID:17180690; enables, IDA PMID:18618144

IgG binding (molecular function, GO:0019864)
- A1IKL2: enables, IDA PMID:24603892

serine-type endopeptidase inhibitor activity (molecular function, GO:0004867)
- A1IKL3: enables, IDA PMID:17180690
